# abnormal autopod morphology

Organism: Mus musculus
Source: Mouse Genome Informatics, Mammalian Phenotype annotations of single-gene genotypes
Further genes annotated only to more specific terms: 467

any structural anomaly of the distal elements of the limb of vertebrates including the pedal or prehensile appendages (e.g. hand, foot, paw, phalanges and/or digits)

Genes whose perturbation gives this phenotype (70):
- Pitx1 (paired-like homeodomain transcription factor 1): Pitx1<em1(IMPC)Wtsi>/Pitx1<+>
- dmpy (dumpy): dmpy/dmpy PMID:7328306
- Slurp1 (secreted Ly6/Plaur domain containing 1): Slurp1<tm1Lex>/Slurp1<tm1Lex> PMID:24499735; Slurp1<tm1.1Sgy>/Slurp1<tm1.1Sgy> PMID:24499735
- Clp1 (CLP1, cleavage and polyadenylation factor I subunit): Clp1<em1Slac>/Clp1<em2Slac> PMID:34548404
- Twist1 (twist basic helix-loop-helix transcription factor 1): Twist1<em1(IMPC)Rbrc>/Twist1<+>
- Eda (ectodysplasin-A): Eda<Ta>/Y PMID:2348861
- Pst: Pst/Pst<+>
- b2b2025.2Clo: b2b2025.2Clo/b2b2025.2Clo
- Col7a1 (collagen, type VII, alpha 1): Col7a1<tm1Lbt>/Col7a1<tm1Lbt> PMID:18382769
- Mdga2 (MAM domain containing glycosylphosphatidylinositol anchor 2): Mdga2<Adp>/Mdga2<+> PMID:2090433
- Lama5 (laminin, alpha 5): Lama5<b2b2966.1Clo>/Lama5<b2b2966.1Clo>
- Krt10 (keratin 10): Krt10<tm1Tmm>/Krt10<+> PMID:8603923
- Rabl2 (RAB, member RAS oncogene family-like 2): Rabl2<tm1.1(KOMP)Wtsi>/Rabl2<tm1.1(KOMP)Wtsi>
- b2b2966Clo: b2b2966Clo/b2b2966Clo
- Krt5 (keratin 5): Krt5<tm1Tmm>/Krt5<tm1Tmm> PMID:11408584
- Dync2h1 (dynein cytoplasmic 2 heavy chain 1): Dync2h1<b2b414Clo>/Dync2h1<b2b414Clo>
- Nt5dc2 (5'-nucleotidase domain containing 2): Nt5dc2<em1(IMPC)J>/Nt5dc2<em1(IMPC)J>
- Fgf20 (fibroblast growth factor 20): Fgf20<em1(IMPC)Ccpcz>/Fgf20<em1(IMPC)Ccpcz>
- Ror2 (receptor tyrosine kinase-like orphan receptor 2): Ror2<tm1Ymi>/Ror2<tm1Ymi> PMID:14745966
- Dnase1l2 (deoxyribonuclease 1-like 2): Dnase1l2<tm1(KOMP)Wtsi>/Dnase1l2<tm1(KOMP)Wtsi>; Dnase1l2<tm1.1(KOMP)Wtsi>/Dnase1l2<tm1.1(KOMP)Wtsi>
- Frmpd1 (FERM and PDZ domain containing 1): Frmpd1<em1(IMPC)J>/Frmpd1<em1(IMPC)J>
- Hoxd13 (homeobox D13): Hoxd13<Dyc>/Hoxd13<Dyc> PMID:19546318
- Tal (talipes): Tal/Tal<+>; Tal/Tal
- Zbtb16 (zinc finger and BTB domain containing 16): Zbtb16<em1(IMPC)Mbp>/Zbtb16<em1(IMPC)Mbp>
- Rspo2 (R-spondin 2): Rspo2<tm1Hoka>/Rspo2<tm1Hoka> PMID:18067586; Rspo2<tm1Suda>/Rspo2<tm1Suda> PMID:19233133; Rspo2<ftls>/Rspo2<ftls> PMID:22610508
- Wnt5a (WNT family member 5A): Wnt5a<b2b3077.1Clo>/Wnt5a<b2b3077.1Clo>
- Tbc1d5 (TBC1 domain family, member 5): Tbc1d5<em1(IMPC)J>/Tbc1d5<em1(IMPC)J>
- Jag2 (jagged 2): Jag2<sm>/Jag2<sm>
- Sig (sightless): Sig/Sig
- Elp1 (elongator complex protein 1): Elp1<tm1.1Id>/Elp1<tm1.2Id> PMID:22922231
- b2b3077Clo: b2b3077Clo/b2b3077Clo
- b2b2025Clo: b2b2025Clo/b2b2025Clo
- Nup37 (nucleoporin 37): Nup37<tm1.1(KOMP)Vlcg>/Nup37<tm1.1(KOMP)Vlcg>
- Csf1 (colony stimulating factor 1 (macrophage)): Csf1<op>/Csf1<op> PMID:1262696
- Il2rb (interleukin 2 receptor, beta chain): Il2rb<tm1b(EUCOMM)Hmgu>/Il2rb<tm1b(EUCOMM)Hmgu>
- C1qc (complement component 1, q subcomponent, C chain): C1qc<em1(IMPC)J>/C1qc<em1(IMPC)J>
- Fam91a1 (family with sequence similarity 91, member A1): Fam91a1<em1(IMPC)Bay>/Fam91a1<+>
- b2b2140Clo: b2b2140Clo/b2b2140Clo
- Hpf1 (histone PARylation factor 1): Hpf1<em1(IMPC)Wtsi>/Hpf1<em1(IMPC)Wtsi>
- Ajuba (ajuba LIM protein): Ajuba<em1(IMPC)H>/Ajuba<em1(IMPC)H>
- Shh (sonic hedgehog signaling molecule): Shh<tm1Chg>/Shh<tm1Chg> PMID:23644062
- En1 (engrailed 1): En1<tm1Alj>/En1<tm1Alj> PMID:8684466; En1<tm1Alj>/En1<tm1Alj> PMID:12832534
- Mysm1 (myb-like, SWIRM and MPN domains 1): Mysm1<tm1a(KOMP)Wtsi>/Mysm1<tm1a(KOMP)Wtsi>
- Cplane2 (ciliogenesis and planar polarity effector 2): Cplane2<b2b2804Clo>/Cplane2<b2b2804Clo>
- Mtmr2 (myotubularin related protein 2): Mtmr2<tm1.1Abol>/Mtmr2<tm1.1Abol> PMID:15557122
- Pcsk5 (proprotein convertase subtilisin/kexin type 5): Pcsk5<vcc>/Pcsk5<vcc> PMID:18519639
- Rpl38 (ribosomal protein L38): Rpl38<Ts>/Rpl38<+> PMID:14779008
- Fmn1 (formin 1): Fmn1<ld-Lsk>/Fmn1<ld-Lsk> PMID:17554679; Fmn1<tm2Made>/Fmn1<tm2Made> PMID:19383632
- Pstpip2 (proline-serine-threonine phosphatase-interacting protein 2): Pstpip2<cmo>/Pstpip2<cmo> PMID:1686018; Pstpip2<cmo>/Pstpip2<cmo> PMID:16122996; Pstpip2<m1Bcs>/Pstpip2<m1Bcs> PMID:22646813
- Megf8 (multiple EGF-like-domains 8): Megf8<tm1.1Ddg>/Megf8<tm1.1Ddg> PMID:24052814; Megf8<Gt(G037A09)Wrst>/Megf8<Gt(G037A09)Wrst> PMID:24052814
- Chy6: Chy6/Chy6<+> PMID:12644183
- Nabp2 (nucleic acid binding protein 2): Nabp2<tm1.2Kkha>/Nabp2<tm1.2Kkha> PMID:23408915
- Kl (klotho): Kl<m1Anu>/Kl<m1Anu>
- Sc5d (sterol-C5-desaturase): Sc5d<tm1Fdp>/Sc5d<tm1Fdp> PMID:12812989
- Col1a1 (collagen, type I, alpha 1): Col1a1<m1Btlr>/Col1a1<m1Btlr> PMID:28916811; Col1a1<M1Jrt>/Col1a1<+> PMID:26277094
- Shank3 (SH3 and multiple ankyrin repeat domains 3): Shank3<tm2.2Yhj>/Shank3<tm2.2Yhj> PMID:27161151
- Gdf5 (growth differentiation factor 5): Gdf5<brp>/Gdf5<brp> PMID:17085896; Gdf5<em1(IMPC)H>/Gdf5<em1(IMPC)H>
- Tmpo (thymopoietin): Tmpo<tm1.1Foi>/Tmpo<tm1.1Foi> PMID:18849980
- Cckbr (cholecystokinin B receptor): Cckbr<em1(IMPC)H>/Cckbr<em1(IMPC)H>
- Slc36a2 (solute carrier family 36 (proton/amino acid symporter), member 2): Slc36a2<em1(IMPC)J>/Slc36a2<em1(IMPC)J>
- Col4a2 (collagen, type IV, alpha 2): Col4a2<em1(IMPC)Wtsi>/Col4a2<em1(IMPC)Wtsi>
- Dnah11 (dynein, axonemal, heavy chain 11): Dnah11<iv>/Dnah11<iv> PMID:2612382
- Fbn2 (fibrillin 2): Fbn2<tm1Rmz>/Fbn2<tm1Rmz> PMID:11470817; Fbn2<em1(IMPC)Rbrc>/Fbn2<em1(IMPC)Rbrc>
- Hoxa13 (homeobox A13): Hoxa13<tm1.1Mrc>/Hoxa13<tm1.1Mrc> PMID:11684655
- Bmpr1b (bone morphogenetic protein receptor, type 1B): Bmpr1b<em1(IMPC)Mbp>/Bmpr1b<em1(IMPC)Mbp>
- b2b3077.2Clo: b2b3077.2Clo/b2b3077.2Clo
- Flvcr1 (feline leukemia virus subgroup C cellular receptor 1): Flvcr1<tm1.1Jlab>/Flvcr1<tm1.1Jlab> PMID:18258918
- Aktip (AKT interacting protein): Fts/Fts PMID:12413903
- Mks1 (MKS transition zone complex subunit 1): Mks1<krc>/Mks1<krc> PMID:19776033
- Atp7a (ATPase, copper transporting, alpha polypeptide): Atp7a<Mo-dp2>/Atp7a<+>

Identifier: MP:0000572
Synonyms: abnormal paw/hand/foot morphology
Parent terms: is a abnormal limb morphology
Child terms with annotated genes: abnormal carpal bone morphology (41); abnormal foot pad morphology (55); clubfoot (16); ulcerated autopod (5); abnormal eccrine sweat gland morphology (5); abnormal digit morphology (441); abnormal tarsal bone morphology (41); abnormal autopod size (17); abnormal autopod rotation (7); abnormal autopod muscle morphology (1); abnormal autopod joint morphology (3); pes valgus (1)
